PD044364
Homo sapiens, Probes & Drugs

Targets (15):
- HTR1A (5-hydroxytryptamine receptor 1A): biochemical pActivity 4.19
- HTR1B (5-hydroxytryptamine receptor 1B): biochemical pActivity 4.19
- HTR1D (5-hydroxytryptamine receptor 1D): biochemical pActivity 4.19
- HTR1F (5-hydroxytryptamine receptor 1F): biochemical pActivity 4.19
- HTR2A (5-hydroxytryptamine receptor 2A): biochemical pActivity 5.45
- HTR2B (5-hydroxytryptamine receptor 2B): biochemical pActivity 5.45
- HTR2C (5-hydroxytryptamine receptor 2C): biochemical pActivity 5.45
- HTR3A (5-hydroxytryptamine receptor 3A): biochemical pActivity 5.45
- HTR3B (5-hydroxytryptamine receptor 3B): biochemical pActivity 5.45
- HTR4 (5-hydroxytryptamine receptor 4): biochemical pActivity 5.45
- HTR5A (5-hydroxytryptamine receptor 5A): biochemical pActivity 5.45
- HTR5BP (5-hydroxytryptamine receptor 5B, pseudogene): biochemical pActivity 5.45
- HTR6 (5-hydroxytryptamine receptor 6): biochemical pActivity 5.45
- HTR7 (5-hydroxytryptamine receptor 7): biochemical pActivity 5.45
- MAOA (monoamine oxidase A): biochemical pActivity 4.7
